Organism: Drosophila melanogaster
Source: Alliance of Genome Resources disease annotations
Evidence codes: IEA electronic annotation

Associated genes (2):
- Fkbp12 (FK506-binding protein 12kD): implicated via orthology, IEA based on Fkbp1a (Mmu)
- Taz (Tafazzin): implicated, CEA (Taz<Δ761>) PMID:16855048; CEA (Taz<Δ883>) PMID:16855048; CEA (Taz<Δ888>) PMID:16855048; 11 more | implicated via orthology, IEA based on TAFAZZIN (Hsa), TAZ1 (Sce), Tafazzin (Mmu), tafazzin (Dre)

Disease: Barth syndrome
A 3-methylglutaconic aciduria that is characterized by dilated cardiomyopathy with endocardial fibroelastosis, a predominantly proximal skeletal myopathy, growth retardation, neutropenia, and organic aciduria, particularly excess of 3-methylglutaconic acid and that has material basis in mutation in the tafazzin gene on chromosome Xq28.
Identifier: DOID:0050476
Synonyms: 3 methylglutaconicaciduria type 2; 3-methylglutaconic aciduria type 2; 3-Methylglutaconicaciduria Type II; 3-methylglutaconic aciduria type II; BTHS; cardioskeletal myopathy-neutropenia syndrome
Parent terms: is a 3-methylglutaconic aciduria; is a X-linked recessive disease; is a congenital heart disease; is a syndrome; is a lipid metabolism disorder; is a Multiple Abnormalities
